Phenotype: Reduced circulating vitamin A concentration
Species: Homo sapiens
Database: Human Phenotype Ontology gene annotations
Description: Concentration of vitamin A below the lower limit of normal in the blood circulation.
Identifier: HP:0004905
Synonyms: Low levels of vitamin A; Vitamin A deficiency
Parent terms: is a Abnormal circulating vitamin A concentration

Genes with this phenotype in their diseases (16):
- GPR35 (G protein-coupled receptor 35): Primary sclerosing cholangitis (ORPHA:171, occasional)
- FARSB (phenylalanyl-tRNA synthetase subunit beta): Rajab interstitial lung disease with brain calcifications 1 (OMIM:613658, 1/1)
- DNAJC21 (DnaJ heat shock protein family (Hsp40) member C21): Shwachman-Diamond syndrome (ORPHA:811, frequent)
- TCF4 (transcription factor 4): Primary sclerosing cholangitis (ORPHA:171, occasional)
- FOCAD (focadhesin): liver disease, severe congenital (OMIM:619991, 1/14)
- EFL1 (elongation factor like GTPase 1): Shwachman-Diamond syndrome (ORPHA:811, frequent)
- PKHD1 (PKHD1 ciliary IPT domain containing fibrocystin/polyductin): Autosomal recessive polycystic kidney disease (ORPHA:731, frequent)
- DZIP1L (DAZ interacting zinc finger protein 1 like): Autosomal recessive polycystic kidney disease (ORPHA:731, frequent)
- BCO1 (beta-carotene oxygenase 1): hereditary hypercarotenemia and vitamin A deficiency (OMIM:115300, 1/1)
- GBA2 (glucosylceramidase beta 2): Autosomal recessive cerebellar ataxia with late-onset spasticity (ORPHA:352641)
- APOB (apolipoprotein B): familial hypobetalipoproteinemia 1 (OMIM:615558, 3/3)
- SEMA4D (semaphorin 4D): Primary sclerosing cholangitis (ORPHA:171, occasional)
- MST1 (macrophage stimulating 1): Primary sclerosing cholangitis (ORPHA:171, occasional)
- SLC51B (SLC51 subunit beta): bile acid malabsorption, primary, 2 (OMIM:619481, 2/2)
- MTTP (microsomal triglyceride transfer protein): Abetalipoproteinemia (ORPHA:14, frequent)
- SBDS (SBDS ribosome maturation factor): Shwachman-Diamond syndrome (ORPHA:811, frequent)
